Organism: Schizosaccharomyces pombe
Source: Gene Ontology annotations
Aspect: biological process
Evidence codes: IEA electronic annotation

Genes annotated directly (1):
- hmt1 (vacuolar phytochelatin and glutathione S-conjugate ABC family transmembrane transporter Hmt1): involved in, IEA

Further genes annotated to more specific terms (32):
- abc3 (multi drug resistance-associated protein abc3)
- atm1 (ABC family Fe transporter Atm1)
- ccc2 (Cu(2+) transporting ATPase Ccc2)
- cis4 (Golgi zinc importer, CDF family, Cis4)
- ctr4 (Cu(2+) transporter complex subunit Ctr4)
- ctr5 (Cu transporter complex subunit Ctr5)
- ctr6 (Cu transporter Ctr6)
- fet4 (iron/zinc ion transporter)
- fio1 (Fe transporter/Cu oxidase Fio1)
- fip1 (Fe permease Fip1)
- frp1 (Fe(3+)-chelate reductase Frp1)
- frp2 (ferric-chelate reductase Frp2)
- gdt1 (GDT1-like protein)
- gdt2 (GDT1-like protein)
- mfc1 (transporter mfc1)
- mmt1 (mitochondrial iron ion transporter)
- mrs3 (mitochondrial iron ion transporter)
- nic1 (plasma membrane NiCoT heavy metal ion transmembrane transporter Nic1)
- pcl1 (Fe(2+) transporter Pcl1)
- pdt1 (Nramp family Mn(2+) transporter)
- pmr1 (P-type calcium transport ATPase Pmr1)
- shu1 (protein Shu1)
- SPOM_SPAC4G8.08 (mitochondrial iron ion transporter)
- SPOM_SPBC1703.13C (inorganic phosphate transporter)
- str1 (siderophore-Fe(3+) transporter Str1)
- str2 (siderophore-Fe(3+) transporter Str2)
- str3 (siderophore-Fe(3+) transporter Str3)
- zhf1 (ER zinc importer, CDF family, Zhf1)
- zip2 (zinc transporter)
- zip3 (ZIP zinc transporter 1)
- zrg17 (Zn(2+) transporter Zrg17)
- zrt1 (high-affinity Zn(2+) transporter Zrt1)

GO term: transition metal ion transport
The directed movement of transition metal ions into, out of or within a cell, or between cells, by means of some agent such as a transporter or pore. A transition metal is an element whose atom has an incomplete d-subshell of extranuclear electrons, or which gives rise to a cation or cations with an incomplete d-subshell. Transition metals often have more than one valency state. Biologically relevant transition metals include vanadium, manganese, iron, copper, cobalt, nickel, molybdenum and silver.
Identifier: GO:0000041
Synonyms: transition metal transport
Parent terms: is a metal ion transport
Child terms with annotated genes: copper ion transport (7); iron ion transport (15); manganese ion transport (5); zinc ion transport (7); nickel cation transport (1); cadmium ion transport (1)
